Organism: Xenopus laevis
Source: Alliance of Genome Resources disease annotations
Evidence codes: IEA electronic annotation

Associated genes (2):
- tbc1d20.L (TBC1 domain family member 20 L homeolog): implicated via orthology, IEA based on TBC1D20 (Hsa)
- tbc1d20.S (TBC1 domain family member 20 S homeolog): implicated via orthology, IEA based on TBC1D20 (Hsa)

Disease: Warburg micro syndrome 4
A Warburg micro syndrome that has material basis in autosomal recessive inheritance of homozygous or compound heterozygous mutation in the TBC1D20 gene on chromosome 20p13.
Identifier: DOID:0110719
Synonyms: micro syndrome 4; WARBM4
Parent terms: is a Warburg micro syndrome
